Term: nephron
Species: Homo sapiens
Database: TISSUES (Jensen lab), knowledge channel; confidence from 1 to 5
Description: A single excretory unit of the vertebrate kidney.
Identifier: BTO:0000924
Parent terms: part of kidney
Child terms with annotated genes: renal corpuscle (25); renal tubule (16)
Aspect: BrendaTissueOBO

Genes annotated directly: confidence 4, UniProtKB-RC (41):
- ARSL (arylsulfatase L)
- ARHGEF10L (Rho guanine nucleotide exchange factor 10 like)
- SLC30A4 (solute carrier family 30 member 4)
- REXO2 (RNA exonuclease 2)
- SLC16A4 (solute carrier family 16 member 4)
- ENO1 (enolase 1)
- DIAPH3 (diaphanous related formin 3)
- OSTC (oligosaccharyltransferase complex non-catalytic subunit)
- MR1 (major histocompatibility complex, class I-related)
- TRIM46 (tripartite motif containing 46)
- METTL1 (methyltransferase 1, tRNA methylguanosine)
- WDR81 (WD repeat domain 81)
- PGM1 (phosphoglucomutase 1)
- ARHGAP5 (Rho GTPase activating protein 5)
- DOCK7 (dedicator of cytokinesis 7)
- SERPINB7 (serpin family B member 7)
- SLCO3A1 (solute carrier organic anion transporter family member 3A1)
- ATP6AP2 (ATPase H+ transporting accessory protein 2)
- WDR77 (WD repeat domain 77)
- XRN1 (5'-3' exoribonuclease 1)
- WARS2 (tryptophanyl tRNA synthetase 2, mitochondrial)
- ZFHX4 (zinc finger homeobox 4)
- PLCD4 (phospholipase C delta 4)
- GFER (growth factor, augmenter of liver regeneration)
- GAL3ST1 (galactose-3-O-sulfotransferase 1)
- NAA60 (N-alpha-acetyltransferase 60, NatF catalytic subunit)
- POP5 (POP5 ribonuclease P/MRP subunit)
- FOLR1 (folate receptor alpha)
- EFHB (EF-hand domain family member B)
- AQP1 (aquaporin 1 (Colton blood group))
- HIKESHI (heat shock protein nuclear import factor hikeshi)
- C1orf198 (chromosome 1 open reading frame 198)
- CHMP6 (charged multivesicular body protein 6)
- WNT5A (Wnt family member 5A)
- P2RX5 (purinergic receptor P2X 5)
- CRYZ (crystallin zeta)
- H0YN99_HUMAN
- WDR83 (WD repeat domain 83)
- ELAPOR2 (endosome-lysosome associated apoptosis and autophagy regulator family member 2)
- PLAU (plasminogen activator, urokinase)
- VEGFA (vascular endothelial growth factor A)
